Dendrogale melanura: curated Gene Ontology annotations
Source: UniProt-GOA
Evidence codes: ISS sequence or structural similarity

mitochondrial inner membrane (cellular component, GO:0005743)
- MT-CYB (Cytochrome b): located in, ISS
